Phenotype: glioblast
Species: Danio rerio
Database: ZFIN single-gene phenotypes, by affected structure or process
Identifier: ZFA:0009010
Synonyms: glioblasts
Parent terms: is a anatomical entity; is a cell
Child terms with annotated genes: glioblast (sensu Vertebrata) (5)
Aspect: zebrafish anatomy

Genes whose perturbation gives this phenotype (3):
- eif2b2 (eukaryotic translation initiation factor 2B subunit beta): (apoptotic process increased occurrence) eif2b2<sa17223/sa17223>; vu19Tg ZDB-PUB-201212-20; (apoptotic process increased occurrence) eif2b2<sa17223/sa17223> ZDB-PUB-201212-20
- eif2b5 (eukaryotic translation initiation factor 2B subunit epsilon): (apoptotic process increased occurrence) eif2b5<zc102/zc102> ZDB-PUB-201212-20; (apoptotic process increased occurrence) eif2b5<zc102/zc102>; vu19Tg ZDB-PUB-201212-20; (apoptotic process increased occurrence) eif2b5<zc103/zc103> ZDB-PUB-201212-20; 1 more
- dtx1 (deltex E3 ubiquitin ligase 1): (decreased amount) TU + MO1-dtx1 ZDB-PUB-151231-7

Further genes annotated to more specific terms (5):
- fbxw7 (F-box and WD repeat domain containing 7)
- glrx2 (glutaredoxin 2)
- gria4a (glutamate ionotropic receptor AMPA type subunit 4a)
- ihhb (Indian hedgehog signaling molecule b)
- ypel3 (yippee-like 3)
